Ifosfamide Action Pathway
Homo sapiens, PathWhiz, Enrichment Map gene sets

Identifier: PW000249

Genes (8):
ALDH1A1 ALDH3A1 CYP2A6 CYP2B6 CYP2C8 CYP2C9 CYP3A4 CYP3A5
